ADI1 (Homo sapiens): relations recorded in curated interaction databases

ADI1 interacts with AAR2 (BioGRID) [PMID 28515276]; ADK (BioGRID) [PMID 35831314]; ALDH5A1 (BioGRID) [PMID 26344197]; ALDOA (BioGRID) [PMID 26344197]; ALDOC (BioGRID) [PMID 26344197]; APP (BioGRID) [PMID 21832049]; APPL1 (IntAct/BioGRID) [PMID 32296183]; ARFGAP2 (BioGRID) [PMID 26344197]; ARFGAP3 (BioGRID) [PMID 26344197]; BAG3 (BioGRID) [PMID 23824909]; C11orf54 (BioGRID) [PMID 35831314]; CALCOCO2 (BioGRID) [PMID 33545068]; CAPN7 (BioGRID) [PMID 35831314]; CFTR (IntAct) [PMID 36012204]; DBT (IntAct/BioGRID) [PMID 17353931]; DNAJB11 (BioGRID) [PMID 33957083]; ECHS1 (BioGRID) [PMID 26344197]; EFTUD2 (BioGRID) [PMID 28515276]; FSCN1 (BioGRID) [PMID 35831314]; GALE (BioGRID) [PMID 26344197]; GBE1 (BioGRID) [PMID 26344197]; GNPDA2 (BioGRID) [PMID 26344197]; HNRNPL (BioGRID) [PMID 28611215]; HSD17B10 (BioGRID) [PMID 35831314]; LGALSL (BioGRID) [PMID 33961781].
ADI1 interacts with MDC1 (BioGRID) [PMID 33961781]; MMP14 (IntAct/HPRD) [PMID 14718544]; MRI1 (BioGRID) [PMID 26344197]; NIT1 (BioGRID) [PMID 26344197]; OPTN (BioGRID) [PMID 33545068]; OSTF1 (IntAct/BioGRID) [PMID 17353931]; PGK1 (BioGRID) [PMID 26344197]; PIH1D1 (BioGRID) [PMID 28515276]; PLPBP (BioGRID) [PMID 26344197]; SRPK1 (IntAct) [PMID 23602568]; TRAPPC10 (BioGRID) [PMID 33961781]; TRAPPC14 (BioGRID) [PMID 33961781]; TRAPPC2L (BioGRID) [PMID 33961781]; TRAPPC4 (BioGRID) [PMID 33961781]; TRAPPC5 (BioGRID) [PMID 33961781]; TRAPPC9 (BioGRID) [PMID 33961781]; TRIM67 (BioGRID) [PMID 36215168]; ZRANB1 (BioGRID) [PMID 35944360].